# platelet-type bleeding disorder 16

Organism: Homo sapiens
Source: Alliance of Genome Resources disease annotations
Evidence codes: IAGP association of genotype and phenotype; IDA direct assay; IEA electronic annotation; IEP expression pattern

A blood platelet disease characterized by autosomal dominant inheritance with macrothrombocytopenia, platelet anisocytosis, prolonged bleeding time but only mildly increased bleeding tendency that has material basis in heterozygous mutation in the ITGA2B gene on chromosome 17q21.31 or the ITGB3 gene on chromosome 17q21.32.

Associated genes (2):
- ITGA2B (integrin subunit alpha 2b): implicated via orthology, IEA based on Itga2b (Mmu) | implicated, IAGP PMID:22394243; IAGP PMID:19691478; IAGP PMID:21029361; 1 more | marker, IEP PMID:23912132
- ITGB3 (integrin subunit beta 3): implicated, IAGP PMID:19691478; IDA PMID:22250950 | implicated via orthology, IEA based on Itgb3 (Mmu) | marker, IEP PMID:23912132

Identifier: DOID:0060691
Synonyms: autosomal dominant Glanzmann thrombasthenia; autosomal dominant thrombasthenia of Glanzmann and Naegeli; BDPLT16; Glanzmann thrombasthenia-like with macrothromocytopenia 1
Parent terms: is a autosomal dominant disease; is a blood platelet disease
